Organism: Gallus gallus
Source: Gene Ontology annotations
Aspect: molecular function
Evidence codes: IBA biological aspect of ancestor; IEA electronic annotation

Genes annotated directly (2):
- A0A8V0XAT8: enables, IEA; IBA
- LOC121108947: enables, IEA; IBA

Genes annotated directly: enables, IEA (4):
A0A8V0Z9H7, ACAD9, ACADL, LOC420562

GO term: medium-chain fatty acyl-CoA dehydrogenase activity
Catalysis of the reaction: a medium-chain 2,3-saturated fatty acyl-CoA + H+ + oxidized [electron-transfer flavoprotein] = a medium-chain trans-(2E)-enoyl-CoA + reduced [electron-transfer flavoprotein]. A medium-chain fatty acid has an aliphatic tail containing 6 to 12 carbons.
Identifier: GO:0070991
Synonyms: MCAD activity
Parent terms: is a acyl-CoA dehydrogenase activity
